# Ompenaclid

Organism: Homo sapiens
Source: Probes & Drugs

Targets (17):
- GABRD (gamma-aminobutyric acid type A receptor subunit delta): biochemical pActivity 5.75
- GABRA3 (gamma-aminobutyric acid type A receptor subunit alpha3): biochemical pActivity 5.75
- GABRA6 (gamma-aminobutyric acid type A receptor subunit alpha6): biochemical pActivity 5.75
- GABRG1 (gamma-aminobutyric acid type A receptor subunit gamma1): biochemical pActivity 5.75
- GABRE (gamma-aminobutyric acid type A receptor subunit epsilon): biochemical pActivity 5.75
- GABRA1 (gamma-aminobutyric acid type A receptor subunit alpha1): biochemical pActivity 5.75
- GABRG3 (gamma-aminobutyric acid type A receptor subunit gamma3): biochemical pActivity 5.75
- SLC6A8 (solute carrier family 6 member 8): inhibitor; biochemical pActivity 5.47
- GABRB1 (gamma-aminobutyric acid type A receptor subunit beta1): biochemical pActivity 5.75
- GABRA2 (gamma-aminobutyric acid type A receptor subunit alpha2): biochemical pActivity 5.75
- GABRB3 (gamma-aminobutyric acid type A receptor subunit beta3): biochemical pActivity 5.75
- GABRQ (gamma-aminobutyric acid type A receptor subunit theta): biochemical pActivity 5.75
- GABRB2 (gamma-aminobutyric acid type A receptor subunit beta2): biochemical pActivity 5.75
- GABRP (gamma-aminobutyric acid type A receptor subunit pi): biochemical pActivity 5.75
- GABRA4 (gamma-aminobutyric acid type A receptor subunit alpha4): biochemical pActivity 5.75
- GABRG2 (gamma-aminobutyric acid type A receptor subunit gamma2): biochemical pActivity 5.75
- GABRA5 (gamma-aminobutyric acid type A receptor subunit alpha5): biochemical pActivity 5.75
